GO term: peroxisome membrane biogenesis
Species: Homo sapiens
Database: Gene Ontology annotations
Description: The process in which a peroxisome membrane is synthesized, aggregates, and bonds together.
Identifier: GO:0016557
Parent terms: is a membrane biogenesis; part of peroxisome organization
Aspect: biological process
Evidence codes: IDA direct assay; IEA electronic annotation; IMP mutant phenotype

Genes annotated directly (3):
- PEX16 (peroxisomal biogenesis factor 16): involved in, IMP PMID:12223482; IMP PMID:9837814
- PEX19 (peroxisomal biogenesis factor 19): involved in, IDA PMID:10051604
- PEX11A (peroxisomal biogenesis factor 11 alpha): involved in, IEA
